Organism: Caenorhabditis elegans
Source: WormEnrichr library GO Molecular Function AutoRIF
Set type: genes linked to the term through PubMed papers that mention both

Genes (14):
- alfa-1 (ALS/FTD Associated gene homolog)
- aqp-8 (Aquaporin-9)
- cbs-1 (Cystathionine beta-synthase cbs-1)
- cbs-2 (Putative cystathionine beta-synthase cbs-2)
- clc-1 (Claudin)
- clc-2 (Clc-like protein 2)
- clh-3 (Chloride channel protein;Chloride channel protein clh-3)
- erm-1 (Moesin/ezrin/radixin homolog 1)
- flr-1 (amiloride-sensitive sodium channel family protein)
- gck-3 (Germinal center kinase 3)
- glc-1 (Glutamate-gated chloride channel alpha)
- gsp-1 (Serine/threonine-protein phosphatase PP1-alpha)
- mpk-1 (Mitogen-activated protein kinase mpk-1)
- unc-3 (Transcription factor unc-3)

Set: anion channel activity (GO:0005253)
